Organism: Homo sapiens
Source: miEAA, NPInter mature

microRNAs (58):
- hsa-miR-367-3p
- hsa-miR-223-3p
- hsa-miR-625-3p
- hsa-miR-548j-5p
- hsa-miR-548c-3p
- hsa-miR-890
- hsa-miR-495-3p
- hsa-miR-185-3p
- hsa-miR-4280
- hsa-miR-3133
- hsa-miR-765
- hsa-miR-548a-5p
- hsa-miR-4270
- hsa-miR-532-3p
- hsa-miR-520g-3p
- hsa-miR-548m
- hsa-miR-548u
- hsa-miR-1283
- hsa-miR-548d-3p
- hsa-miR-124-3p
- hsa-miR-548i
- hsa-miR-137-3p
- hsa-miR-331-3p
- hsa-miR-615-3p
- hsa-miR-520d-3p
- hsa-miR-92a-1-5p
- hsa-miR-32-3p
- hsa-miR-1289
- hsa-miR-3174
- hsa-miR-499a-3p
- hsa-miR-624-3p
- hsa-miR-107
- hsa-miR-103a-2-5p
- hsa-miR-3199
- hsa-miR-548b-3p
- hsa-miR-562
- hsa-miR-668-3p
- hsa-miR-1275
- hsa-miR-4287
- hsa-miR-4644
- hsa-miR-888-3p
- hsa-miR-629-3p
- hsa-miR-1260a
- hsa-miR-513a-3p
- hsa-miR-25-3p
- hsa-miR-4325
- hsa-miR-92b-3p
- hsa-miR-559
- hsa-miR-524-3p
- hsa-miR-548h-5p
- hsa-miR-4306
- hsa-miR-548w
- hsa-miR-520h
- hsa-miR-4254
- hsa-miR-3197
- hsa-miR-335-3p
- hsa-miR-1260b
- hsa-miR-363-3p

microRNA set: PITPNA
